L-alanine transport
Rattus norvegicus, Gene Ontology annotations

The directed movement of L-alanine, the L-enantiomer of 2-aminopropanoic acid, into, out of or within a cell, or between cells, by means of some agent such as a transporter or pore.

Identifier: GO:0015808
Parent terms: is a L-amino acid transport; is a alanine transport
Child terms with annotated genes: L-alanine transmembrane transport (5)
Aspect: biological process
Evidence codes: IBA biological aspect of ancestor; IEA electronic annotation; ISO sequence orthology; ISS sequence or structural similarity

Genes annotated directly (7):
- Slc36a2 (solute carrier family 36 member 2): acts upstream of or within, ISO | involved in, IBA
- Slc36a4 (solute carrier family 36 member 4): involved in, ISO
- Slc1a4 (solute carrier family 1 member 4): involved in, ISO
- Slc36a1 (solute carrier family 36 member 1): acts upstream of or within, ISO | involved in, IBA
- Sfxn1 (sideroflexin 1): involved in, ISS; ISO
- Slc38a3 (solute carrier family 38, member 3): involved in, IEA; ISO
- Slc36a3 (solute carrier family 36, member 3): involved in, IBA

Further genes annotated to more specific terms (4):
- Slc38a4 (solute carrier family 38, member 4)
- Slc38a5 (solute carrier family 38, member 5)
- Slc3a2 (solute carrier family 3 member 2)
- Slc7a8 (solute carrier family 7 member 8)
